GO term: positive regulation of blood-brain barrier permeability
Species: Macaca mulatta
Database: Gene Ontology annotations
Description: Any process that increases blood-brain barrier permeability, the quality of the blood-brain barrier that allows for a controlled passage of substances (e.g. macromolecules, small molecules, ions) into and out of the brain.
Identifier: GO:1905605
Synonyms: positive regulation of BBB permeability; positive regulation of blood/brain barrier permeability; up-regulation of BBB permeability; up-regulation of blood-brain barrier permeability; up-regulation of blood/brain barrier permeability; upregulation of BBB permeability
Parent terms: is a positive regulation of vascular permeability; is a regulation of blood-brain barrier permeability
Aspect: biological process
Evidence codes: IBA biological aspect of ancestor; IEA electronic annotation

Genes annotated directly (5):
- ANGPT1 (angiopoietin 1): involved in, IEA
- OCLN (occludin): involved in, IEA
- TJP1 (tight junction protein 1): involved in, IBA
- TJP2 (tight junction protein 2): involved in, IBA; IEA
- TJP3 (tight junction protein 3): involved in, IBA
